Organism: Rattus norvegicus
Source: Gene Ontology annotations
Aspect: biological process
Evidence codes: IDA direct assay; IEP expression pattern; ISO sequence orthology

Genes annotated directly (3):
- Abcg2 (ATP binding cassette subfamily G member 2): acts upstream of or within, ISO
- Casp1 (caspase 1): involved in, IDA PMID:17561093
- Taf2 (TATA-box binding protein associated factor 2): involved in, IEP PMID:12242611

GO term: response to paraquat
Any process that results in a change in state or activity of a cell or an organism (in terms of movement, secretion, enzyme production, gene expression, etc.) as a result of a paraquat stimulus.
Identifier: GO:1901562
Parent terms: is a response to chemical
